# brachydactyly type C

Organism: Xenopus laevis
Source: Alliance of Genome Resources disease annotations
Evidence codes: IEA electronic annotation

A brachydactyly characterized by rachymesophalangy of the index, middle and little fingers, hyperphalangy of the index and middle finger, and shortening of the 1st metacarpal that has material basis in heterozygous mutation in the GDF5 gene on chromosome 20q11.

Associated genes (2):
- gdf5.L (growth differentiation factor 5 L homeolog): implicated via orthology, IEA based on GDF5 (Hsa)
- gdf5.S (growth differentiation factor 5 S homeolog): implicated via orthology, IEA based on GDF5 (Hsa)

Identifier: DOID:0110970
Synonyms: BDC; brachydactyly, Haws type
Parent terms: is a brachydactyly; is a autosomal dominant disease
